regulation of extracellular matrix assembly
Macaca mulatta, Gene Ontology annotations

Any process that modulates the frequency, rate or extent of extracellular matrix assembly.

Identifier: GO:1901201
Parent terms: is a regulation of cellular component biogenesis; is a regulation of extracellular matrix organization
Regulates: regulates extracellular matrix assembly
Child terms with annotated genes: negative regulation of extracellular matrix assembly (1); positive regulation of extracellular matrix assembly (5)
Aspect: biological process
Evidence codes: IEA electronic annotation

Genes annotated directly (2):
- AGT (angiotensinogen): involved in, IEA
- NOTCH1 (notch receptor 1): involved in, IEA

Further genes annotated to more specific terms (6):
- EMILIN1 (elastin microfibril interfacer 1)
- POPDC1 (popeye domain cAMP effector 1)
- RGCC (regulator of cell cycle)
- SMAD3 (SMAD family member 3)
- SMAD4 (SMAD family member 4)
- TGFBR3 (transforming growth factor beta receptor 3)
